Mefenamic Acid Action Pathway
Rattus norvegicus, PathWhiz, Enrichment Map gene sets

Identifier: PW000261
Note: members projected from human orthologs

Genes (25):
Akr1c3, Alox12, Alox12b, Alox15, Alox15b, Alox5, Cbr1, Cyp2b2, Cyp2e1, Cyp2j4, Cyp2u1, Cyp4f17, Cyp4f18, Cyp4f4, Ephx2, Gpx1, Lta4h, Ltc4s, Prxl2b, Ptgds, Ptges, Ptgis, Ptgs1, Ptgs2, Tbxas1
